# negative regulation of protein K48-linked deubiquitination

Organism: Schizosaccharomyces pombe
Source: Gene Ontology annotations
Aspect: biological process
Evidence codes: IBA biological aspect of ancestor

Any process that stops, prevents or reduces the frequency, rate or extent of protein K48-linked deubiquitination.

Genes annotated directly (1):
- SPOM_SPAC17C9.11C (zf-C2H2 type zinc finger protein/UBA domain protein): involved in, IBA

Identifier: GO:1903094
Synonyms: down regulation of protein K48-linked deubiquitination; down-regulation of protein K48-linked deubiquitination; downregulation of protein K48-linked deubiquitination
Parent terms: is a negative regulation of protein deubiquitination; is a regulation of protein K48-linked deubiquitination
Regulates: negatively regulates protein K48-linked deubiquitination
